# increased protein localization to nucleus during cellular response to methylglyoxal

Organism: Schizosaccharomyces pombe
Source: PomBase single-locus phenotype annotations

A cell phenotype observed in the vegetative growth phase of the life cycle in which the localization of a protein to the nucleus is increased during a cellular response to methylglyoxal.

Genes whose perturbation gives this phenotype (1):
- glo1 (glyoxalase I glo1): glo1delta (deletion, microscopy) PMID:16141205

Identifier: FYPO:0004351
Synonyms: increased protein localisation to nucleus during cellular response to methylglyoxal; increased protein localization to nucleus during cellular response to methylglyoxal during vegetative growth
Parent terms: is a increased protein localization to nucleus during vegetative growth
